Organism: Homo sapiens
Source: ChEA3 tissue library, breast
Content: genes co-expressed with the factor in samples of this tissue

Co-expressed genes (300):
PKN1 TUT1 ZNF784 TRAF2 CNPPD1 RP11-864I4.1 REEP4 C6orf136 MRPL41 FKBP8 PEX14 RP11-680G24.4 RP4-592A1.2 CNN2P12 AC017079.4 RP11-3K16.1 ANKRD20A18P RP4-778K6.1 RP5-1118D24.2 OR7E160P SSX9P RPL7AP72 GNG5P3 ZNF114P1 RP11-481A20.8
OR52B4 RPS2P39 MTND3P17 RP11-335E8.1 H2AB1 ARL2BPP2 UQCRFS1P3 RARRES2P3 IGLJCOR18 RP11-432M8.3 RP11-677M14.6 MED15P4 MTND2P11 MT3 RP11-376N17.4 TBC1D3JP ZNF74 SLC16A13 DCAF15 RP11-593F5.1 CTB-186H2.2 RP11-1137G4.5 TRGV6 MTCO3P17 RPL7AP12
HAPLN4 GOLGA6L3P RHOC RPL23AP96 BCOR OR7E161P RP1-300I2.2 RP11-288E14.2 H2AC3P DCANP1 OR14J1 DGKD CCDC124 TRAV24 RP11-795A2.2 SOCS5P4 MOGAT1 RP11-323A7.1 RNF5 ZSWIM5P1 IL36G HLA-U KB-1572G7.5 RP4-592A1.4 TBC1D3P1
CTC-344H19.6 MTCO2P17 FAM166AP3 OR4F6 RP11-274M17.2 RP13-93L13.1 PRR35 MTCO1P54 ZNF653 MTND4LP17 CTB-14A14.2 MTND1P36 TAS2R39 SOX5P1 MED15P8 MYDGF ZFPL1 RP11-241I20.4 RP11-466C23.5 OR7E89P OR1S1 ALG1L11P SSX7 NAMPTP2 MTATP6P17
MTND4LP2 LSM3P5 TRAV25 CTB-50E14.5 RP11-432M8.16 UBE2Q2P6 SNAPC4 PDCD5P2 GTF3C5 RAF1P1 RP11-56M3.1 VDAC2P4 DBET OR2T33 RP11-677M14.5 RPL23AP20 SLC18A3 ZBED1P1 SF3A2 COPE RBPJP5 WASF5P SPDYE2B FAM174A RP11-88E18.1
METTL24 RP11-467I20.4 CTD-2302E22.1 GOLGA6L4 SAMD10 CTC-571O20.1 KRTAP19-8 OR5AC1 SLC25A5P3 AC011233.2 BCAS2P3 RP11-341D18.5 TMEM207 RPEP6 MTND1P29 SLC16A11 TET1P1 IRF2BP1 RAVER1 VN1R48P NELFB ECSIT TMEM203 AC011431.1 FAM24A
RND2 TSC22D4 AC016991.1 RP11-72K17.1 RP11-7F18.1 ZNF787 HSPBP1 ARHGDIA FAM50A HNRNPA1P5 SCAF1 OR2B4P AC243790.1 WDR18 RP11-432M8.2 BAG6 SFTPA2 SNX18P2 TAF6L ARMC6 BEND7P1 WEE2 MVB12A OR52Q1P PRKCSH
AC098614.1 FTOP1 TMEM208 RNH1 POLRMT SIRT6 PLA2G12AP2 ATG4D MED10 HSD3B2 SPATC1L KRTAP10-8 RP11-760D2.4 YWHAEP7 ZNF865 CTU2 CHERP ARID3B UBE2CP2 SIX5 C1orf146 GARIN1A SPSB3 SLC29A4P2 STRN4
AC002486.3 VDAC1P9 KRTAP1-3 UBE2M DHPS RP11-754I20.3 HCG4P3 TAF6 UBE2O KPTN SYMPK ZNF205 FBXW5 ARHGAP42P3 KIAA2013 NCF1 KRT76 C1orf159 SHKBP1 KLC2 TAS2R2 NR1H2 PLPPR2 POLD1 TMUB1
RP11-710M11.1 RPS2P55 RP4-607J2.1 RPS23P3 RP11-232D9.2 PIP5K1P1 SSBP4 ATP13A1 ZNF581 AP000648.6 RP11-822E23.3 BTF3P8 MAFK OR7E87P DUX4L31 TAF1C TYK2 RPL31P56 TEKTIP1 XAB2 FGD5P1 MRPL4 RP11-510M2.4 RPS27AP1 ABHD8
DOHH SH3GL1 DYNC1I2P1 STX10 RP11-97I14.1 ZNF628 DDX49 FOXD4L4 XRCC3 PTPN23 RAD23A GEMIN4 CHAT RP4-682E18.1 MAP1S ZC3H3 OGFR WDR24 PPAN-P2RY11 GSK3A NCF1B DRICH1 RP4-803A2.2 C10orf105 SPINDOC
ST6GALNAC4 SNAPC2 RING1 CORO7-PAM16 NACC1 HLA-C ELSPBP1 IL22RA2 OR1F2P OACYLP MAD1L1 RP11-1137G4.4 SGTA UBALD1 FASTK BICDL1 RABL6 TECR FPGS KCNS1 CTD-2666L21.3 FARSA TSSC4 DUX4L33 TRAPPC14

Transcription factor: BORCS8-MEF2B (BORCS8-MEF2B readthrough)
